Organism: Rattus norvegicus
Source: Gene Ontology annotations
Aspect: cellular component
Evidence codes: IEA electronic annotation; ISO sequence orthology; ISS sequence or structural similarity

Genes annotated directly (2):
- Knl1 (kinetochore scaffold 1): part of, IEA; ISO
- Zwint (ZW10 interacting kinetochore protein): part of, ISS; ISO

GO term: Knl1/Spc105 complex
A kinetochore subcomplex that binds to centromeric chromatin and forms part of the outer kinetochore. It is involved in kinetochore-microtubule binding, recruiting microtubule binding outer kinetochore subunits. It is essential for kinetochore binding by components of the spindle assembly checkpoint. In humans, budding and fission yeast, it consists of KNL1/ZWINT, Spc105p/Kre28p and Spc7/Sos1, members of the Panther PTHR28260 and PTHR37329 families, respectively.
Identifier: GO:0180019
Synonyms: KNL-1 complex; KNL1 complex; Spc105 complex; Spc105p/Kre28p complex
Parent terms: is a protein-containing complex; part of outer kinetochore
